# methapyrilene

Organism: Homo sapiens
Source: DSigDB
Evidence: PubChem bioassay activity

Targets (3):
- CYP1A2 (cytochrome P450 family 1 subfamily A member 2)
- CYP2D6 (cytochrome P450 family 2 subfamily D member 6 (gene/pseudogene)): Potency 0.5012 uM; Potency 1.5849 uM
- HTT (huntingtin)
